Organism: Xenopus tropicalis
Source: Alliance of Genome Resources disease annotations
Evidence codes: IEA electronic annotation

Associated genes (2):
- hoxa11 (homeobox A11): implicated via orthology, IEA based on HOXA11 (Hsa)
- smad6 (SMAD family member 6): implicated via orthology, IEA based on SMAD6 (Hsa)

Disease: radioulnar synostosis
Identifier: DOID:9827
Parent terms: is a physical disorder; is a synostosis
